Organism: Homo sapiens
Source: Harmonizome dataset DisGeNET Gene-Disease Associations
Set type: disease
Association: gene-disease associations curated from genetic association studies
Measurement: genetic association by data aggregation from genome-wide association and other genetic association studies

Genes (42):
- ITIH4 (inter-alpha-trypsin inhibitor heavy chain 4)
- TPPP (tubulin polymerization promoting protein)
- ADA (adenosine deaminase)
- TACR1 (tachykinin receptor 1)
- DCLRE1C (DNA cross-link repair 1C)
- APOE (apolipoprotein E)
- IGF2R (insulin like growth factor 2 receptor)
- F2RL3 (F2R like thrombin or trypsin receptor 3)
- PCNA (proliferating cell nuclear antigen)
- CD9 (CD9 molecule)
- OPRM1 (opioid receptor mu 1)
- SST (somatostatin)
- CCL8 (C-C motif chemokine ligand 8)
- AIF1 (allograft inflammatory factor 1)
- TNF (tumor necrosis factor)
- MUL1 (mitochondrial E3 ubiquitin protein ligase 1)
- ZNF175 (zinc finger protein 175)
- FCGR3B (Fc gamma receptor IIIb)
- ADAM10 (ADAM metallopeptidase domain 10)
- NRSN1 (neurensin 1)
- PRKN (parkin RBR E3 ubiquitin protein ligase)
- CHP1 (calcineurin like EF-hand protein 1)
- TNFRSF1A (TNF receptor superfamily member 1A)
- XRCC5 (X-ray repair cross complementing 5)
- HMOX1 (heme oxygenase 1)
- NOS2 (nitric oxide synthase 2)
- LAMC2 (laminin subunit gamma 2)
- CCL2 (C-C motif chemokine ligand 2)
- FGF1 (fibroblast growth factor 1)
- LIG4 (DNA ligase 4)
- CD163 (CD163 molecule)
- SPP1 (secreted phosphoprotein 1)
- PAWR (pro-apoptotic WT1 regulator)
- FCGR3A (Fc gamma receptor IIIa)
- CSF2 (colony stimulating factor 2)
- CBLL2 (Cbl proto-oncogene like 2)
- TMED2 (transmembrane p24 trafficking protein 2)
- CREB5 (cAMP responsive element binding protein 5)
- CLU (clusterin)
- CDK5 (cyclin dependent kinase 5)
- ADRB2 (adrenoceptor beta 2)
- APP (amyloid beta precursor protein)

Set: Hiv Encephalopathy
Link: https://www.disgenet.org/browser/0/1/0/C0206019
